Organism: Homo sapiens
Source: Harmonizome dataset TargetScan Predicted Nonconserved microRNA Targets
Set type: microRNA
Association: target gene-microRNA associations predicted using nonconserved miRNA seed sequences
Measurement: association by computational motif search

Genes (371):
TMPRSS15, TRIOBP, IGFL4, AKAP5, MSH5, ZNF124, PRXL2A, DHPS, MORC1, AKAP6, SCNN1B, CHORDC1, WDPCP, CRYBA1, GHSR, AMZ2, ZCCHC10, SFT2D3, SYDE2, NRCAM, ACSM3, IGFBP1, SAV1, SALL4, FBXO40,
MAP4K3, RP1, TMEM65, CDCP2, MUC21, TFRC, TRIM10, SIKE1, THTPA, RHOBTB3, DSC1, CCDC179, TP53BP2, DLL3, NDUFC2-KCTD14, CDC5L, DNMBP, RELL1, EYS, KBTBD4, CYLC2, ACSL4, MIOS, ESCO2, BATF3,
ZNF45, ELOVL6, PRRC1, FLG2, LRRC28, ZNF257, PI4K2B, AHI1, ANKRD12, ZNF112, ENDOU, RAD51AP1, PBDC1, ACTC1, DKK1, CCNL1, DISC1, GPX6, CABLES2, DEPDC5, FBXO34, ESM1, PTPN21, CASD1, UACA,
ANKRD28, PPM1B, TMPRSS11E, LYN, HUNK, RSL24D1, CREG2, GALNT11, PRPF38A, HARS2, MRC1, PRDM15, ZNF136, RIOX2, PDZK1, TMEM42, ZIC1, SFRP4, SMAD5, ODF2, NUAK2, TCHP, FAM131B, RNF41, ADAM17,
NUDT4, CD2BP2, GIPC3, CPSF2, OGA, MYO5A, IPO9, INTS14, GINS2, CYP51A1, TACR3, CLEC3A, PEX12, WFDC12, TBR1, ETV6, NAT10, GRWD1, RNF111, RRM1, TMEM53, SYT1, POLR3H, RABGAP1, LY75-CD302,
RB1CC1, NLRX1, UBE2I, RPS20, RANBP2, TGOLN2, CD302, ZNF507, ADAM9, TPD52L3, FBXL2, ZNF367, COX20, SEMA6A, MSANTD4, SLC25A33, CFLAR, TRPA1, JUP, LPGAT1, ATP11A, AP3M2, LHFPL5, CXCL11, PEF1,
AARSD1, CCER1, PUM2, SEMA3G, MTHFS, RALGAPA1, TNFSF15, PRKDC, TRAF6, EVA1A, PRX, CEP44, CKAP5, ATF3, FBXO43, KIF4B, NFKBIZ, ABHD12, NXPE3, IFRD1, WDFY1, RPL27A, PPP2R3A, PPP4R3B, GRM6,
ST20-MTHFS, BLVRB, PAICS, FAM114A2, ZNF519, NOX5, ZNF512, ZNF546, TNFAIP3, AFG1L, GOLPH3, ATP2A2, PAK2, ECHDC1, SLC39A6, LARP4B, PPP1R9A, WDR73, ACACA, TERF2IP, CPPED1, EPB41L5, LCP1, ALKBH8, ELP4,
ZNF566, NCEH1, RABIF, CD9, HMX1, PHOX2B, DOCK5, TAS2R50, PRRG1, CNTNAP1, REXO1, ASPHD2, APOA2, PLAAT5, FLI1, EIF2AK1, NME9, POLR2J, C6orf136, IP6K2, CHAT, CEBPA, SLC25A30, FUT1, SLC25A6,
CIRSR, CD72, AIPL1, NOS3, NCOA2, ZBED2, SHE, TTC31, CNTLN, APBA2, ODAPH, COL3A1, LMNA, NAA20, TLR2, SF3B3, MCF2L, PHKA1, ELL2, DPP6, ZFP64, TBX5, XDH, C5orf63, ZSCAN25,
ZNF823, COXFA4, EEF1E1, CDH8, INA, MANEAL, ITGB1BP1, SLC39A9, ELMO1, UBE2K, HNRNPDL, SNX15, DNM3, BTBD7, MAL2, CDYL, WDFY3, COL4A6, RTL4, MMGT1, CLK4, RASGRP3, RPS23, KRT32, MSR1,
CCT5, HACD4, TMPPE, NF1, STARD7, CCDC144NL, RSAD2, CALN1, DCTPP1, GFRA2, PBOV1, BAIAP3, PPP1R3G, M6PR, PGM3, TYW2, SCAF11, FAM174B, RAB3IP, BMPR1A, FCRL1, POU2F3, NCOA1, CAPN6, GLO1,
CNNM3, SIRPG, ZNF609, SLC19A4P, SORBS2, HHLA1, RNF40, LAMC2, SPECC1, TESMIN, NUDT21, MYO3B, EFS, E2F7, NRXN2, RAB23, XKR8, SHISA9, ZNF169, GAD2, ANK2, MANEA, DISP2, MMP1, PDZD4,
NRXN3, CD24, CYTIP, EFHC2, WDR64, RIOK1, SCN1A, HAUS6, ZNF22, CHURC1, HNRNPR, CD2AP, CYP2C18, ELAC1, CTBS, DDHD2, CD44, SUV39H2, RAI14, RBM41, ZNF716, APOL4, ZNF678, DNAI4, MXD1,
F13A1, PGPEP1L, NPY2R, GPR65, GGA3, SESN2, NYAP2, PLCB2, NELL2, DCUN1D2, SLC16A1, C7orf33, BACH1, KLHL7, LHFPL3, HDAC5, ATP6V1G1, NCBP3, MYL1, DBNDD2, DTL

Gene set: hsa-miR-519c-5p
Link: http://www.targetscan.org/cgi-bin/targetscan/vert_70/targetscan.cgi?mirg=hsa-miR-519c-5p
